Organism: Mus musculus
Source: Gene Ontology annotations
Aspect: molecular function
Evidence codes: IEA electronic annotation; ISO sequence orthology

Genes annotated directly (3):
- C1qbp (complement component 1, q subcomponent binding protein): enables, ISO
- Dffa (DNA fragmentation factor, alpha subunit): enables, IEA; ISO
- Dynll1 (dynein light chain LC8-type 1): enables, ISO

GO term: deoxyribonuclease inhibitor activity
Binds to and stops, prevents or reduces the activity of deoxyribonuclease.
Identifier: GO:0060703
Parent terms: is a nuclease inhibitor activity
